Mammalian orthoreovirus 2 D5/Jones: curated Gene Ontology annotations
Source: UniProt-GOA
Evidence codes: EXP inferred from experiment; ISS sequence or structural similarity

host cell cytoplasm (cellular component, GO:0030430)
- S4 (Outer capsid protein sigma-3): located in, ISS
- M3 (Protein mu-NS): located in, EXP PMID:24314644

host cell nucleus (cellular component, GO:0042025)
- S4: located in, ISS

ATP hydrolysis activity (molecular function, GO:0016887)
- Q9WAB1 (Inner capsid protein lambda-1): enables, ISS
